# ATAD3A

Organism: Homo sapiens
Source: Harmonizome dataset Pathway Commons Protein-Protein Interactions
Set type: interacting protein
Association: protein-protein associations from low-throughput or high-throughput protein-protein interaction data
Measurement: association by data aggregation

ATPase family, AAA domain containing 3A. ATAD3A and ATAD3B (MIM 612317) are mitochondrial membrane proteins that contribute to the stabilization of large mitochondrial DNA (mtDNA)-protein complexes called nucleoids (He et al., 2007 [PubMed 17210950]).[supplied by OMIM, Sep 2008] (NCBI Entrez Gene Database, 55210)

Genes (1808):
AARS1, AARS2, AASS, ABCB7, ABCD1, ABCE1, ABCF1, ABLIM1, ABLIM3, ACACA, ACAD9, ACADS, ACADVL, ACAT1, ACIN1, ACLY, ACO2, ACOT8, ACOT9, ACP1, ACSL1, ACSL3, ACSL4, ACSM3, ACTA2,
ACTB, ACTC1, ACTG1, ACTG2, ACTN1, ACTN2, ACTN3, ACTN4, ACTR2, ACTR3, ADAMTSL4, ADGRF5, ADK, AFDN, AFG3L2, AGBL1, AGK, AGPAT5, AGPS, AHCTF1, AHCY, AHNAK, AIFM1, AIMP1, AIMP2,
AK2, AKAP1, AKAP8, AKAP8L, AKR7A2, ALAD, ALB, ALDH18A1, ALDH1B1, ALDH1L2, ALDH2, ALDH3A2, ALDOA, ALKBH7, ALPI, ALYREF, AMOT, ANKHD1, ANKRD17, ANP32B, ANXA1, ANXA2, ANXA6, AP1B1, AP2A1,
AP2B1, AP2M1, AP2S1, AP3B1, AP3D1, AP3M1, AP3S1, APEH, API5, APMAP, APOE, APRT, ARCN1, ARF5, ARFGEF1, ARFGEF2, ARHGAP4, ARHGEF2, ARHGEF7, ARL2, ARL8B, ARPC1A, ARPC2, ARPC3, ARPC4,
ARPC5, ARSB, ASPH, ATAD1, ATAD3B, ATAD3C, ATG7, ATL3, ATP1A1, ATP1A2, ATP1A3, ATP1A4, ATP1B3, ATP2A1, ATP2A2, ATP2A3, ATP2B1, ATP2B2, ATP2B3, ATP2B4, ATP4A, ATP5F1A, ATP5F1B, ATP5F1C, ATP5F1D,
ATP5ME, ATP5MG, ATP5PB, ATP5PD, ATP5PF, ATP5PO, ATP6V1A, ATP6V1B2, ATP6V1H, ATP9A, ATR, ATXN10, ATXN2L, AUH, AUP1, B3GNT1, BABAM2, BAG6, BCAP31, BCAS2, BCLAF1, BLM, BLVRB, BMS1, BOLA2,
BRF2, BRI3BP, BRIX1, BTRC, BUB3, BUD23, BUD31, BYSL, BZW2, C19orf53, C1orf35, C1QBP, C8orf33, CACYBP, CAD, CADM1, CAMK2D, CAMK2G, CAND1, CANX, CAP1, CAPN1, CAPN2, CAPNS1, CAPRIN1,
CAPZA1, CAPZB, CARD9, CARS1, CASP8, CAT, CAVIN1, CAVIN3, CBL, CBLB, CBR1, CBX3, CCAR1, CCDC86, CCDC88C, CCDC9, CCM2L, CCNC, CCT2, CCT3, CCT4, CCT5, CCT6A, CCT7, CCT8,
CD2AP, CD59, CDC37, CDC42, CDC5L, CDH1, CDIPT, CDK1, CDK19, CDK2AP1, CEBPZ, CELF1, CEP170, CEP57, CERS1, CERS2, CFL1, CFL2, CFTR, CHCHD1, CHCHD3, CHD4, CHERP, CHI3L1, CHLSN,
CHMP2A, CHMP4B, CHP1, CHTF18, CIP2A, CIRBP, CKAP4, CKAP5, CLASP1, CLCC1, CLGN, CLIC1, CLINT1, CLN6, CLNS1A, CLPB, CLPTM1, CLPX, CLTA, CLTC, CNBP, CNNM3, CNOT1, CNOT10, CNOT11,
CNOT3, CNP, CNTNAP1, COASY, COL17A1, COLGALT1, COMT, COPA, COPB1, COPB2, COPE, COPG1, COPG2, COQ8A, CORO1B, CORO1C, CORO7, COX4I1, COXFA4, CPSF1, CPSF2, CPSF6, CPSF7, CPT1A, CPT2,
CRKL, CRYBG1, CSDE1, CSE1L, CSNK1A1, CSNK2A1, CSNK2A2, CSNK2B, CSTF1, CSTF2, CSTF3, CTCF, CTNNA1, CTNNB1, CTNND1, CTPS1, CTPS2, CTSD, CTSH, CTTN, CUL1, CUL3, CUL4A, CUL4B, CWC22,
CWC27, CYB5R1, CYB5R3, CYCS, CYFIP1, CYFIP2, CYP51A1, CYRIA, CYRIB, DAB2, DAGLB, DAP3, DAPK3, DARS1, DARS2, DAZAP1, DBN1, DBR1, DBT, DCAF1, DCTN2, DDB1, DDOST, DDRGK1, DDX1,
DDX17, DDX18, DDX20, DDX21, DDX23, DDX27, DDX28, DDX39B, DDX3X, DDX3Y, DDX41, DDX42, DDX46, DDX47, DDX5, DDX50, DDX54, DDX56, DDX6, DECR1, DEK, DHCR24, DHCR7, DHRS7, DHRS7B,
DHX15, DHX16, DHX30, DHX33, DHX9, DIAPH1, DIMT1, DIS3, DKC1, DLD, DLST, DNAH2, DNAJA1, DNAJA2, DNAJA3, DNAJB11, DNAJB12, DNAJB2, DNAJB6, DNAJB8, DNAJC10, DNAJC13, DNAJC7, DNAJC9, DNM1,
DNM1L, DNM2, DNM3, DNMT1, DOCK8, DPM1, DPY30, DPYSL2, DRG1, DST, DUT, DYNC1H1, DYNC1I2, DYNC1LI1, DYNC1LI2, DYNLL1, DYNLL2, E2F3, EBNA1BP2, ECH1, ECI1, EDC4, EEF1A1, EEF1B2, EEF1D,
EEF1E1, EEF1G, EEF2, EFTUD2, EGFR, EHHADH, EIF2B2, EIF2B4, EIF2S1, EIF2S3, EIF3A, EIF3B, EIF3C, EIF3D, EIF3E, EIF3F, EIF3G, EIF3H, EIF3I, EIF3K, EIF3L, EIF3M, EIF4A1, EIF4A2, EIF4A3,
EIF4B, EIF4E, EIF4G1, EIF4G2, EIF4G3, EIF4H, EIF5B, ELAVL1, ELMO2, EMD, EMG1, ENOX2, ENY2, EP400, EPB41L1, EPB41L2, EPB41L3, EPB41L5, EPCAM, EPHX1, EPN1, EPPK1, EPRS1, EPS15, EPS15L1,
EPS8, ERAL1, ERBB2, ERGIC3, ERH, ERLIN1, ERLIN2, ERRFI1, ESD, ESF1, ESR1, ESYT1, ESYT2, ETF1, ETFA, EWSR1, EXOC5, EXOSC10, EXOSC2, EXOSC3, EXOSC4, EXOSC5, EXOSC6, FAF2, FAM120A,
FANCD2, FANCI, FAR1, FARS2, FARSB, FASN, FASTKD1, FASTKD2, FASTKD4, FBL, FBXO25, FBXO6, FBXW11, FDFT1, FERMT3, FGFBP1, FIP1L1, FKBP4, FKBP8, FLAD1, FLII, FLNA, FLNB, FLNC, FLOT1,
FLOT2, FMNL1, FMR1, FN1, FSCN1, FTSJ3, FUBP1, FUBP3, FUS, FXR1, G3BP1, G3BP2, GADD45GIP1, GALK1, GANAB, GAPDH, GARS1, GART, GCN1, GDI2, GDPD1, GEMIN5, GFPT1, GFPT2, GID8,
GIMAP5, GLDC, GLRX3, GLUD1, GLYR1, GMFB, GMPS, GNA11, GNA12, GNA13, GNAI2, GNAI3, GNAL, GNAO1, GNAS, GNAT3, GNB1, GNB1L, GNB2, GNB3, GNB4, GNL2, GNL3, GNPAT, GOLGA2,
GOLGA7, GP1BB, GPAM, GPAT4, GPATCH4, GPATCH8, GPD2, GRB2, GRK2, GRK3, GRPEL1, GRSF1, GRWD1, GSN, GSTK1, GSTM1, GSTM3, GSTP1, GTF2B, GTF2I, GTF3C1, GTF3C2, GTF3C4, GTF3C5, GTPBP1,
GTPBP10, GTPBP2, GTPBP4, GVINP1, H1-1, H1-10, H1-2, H1-3, H1-4, H1-5, H2AC19, H2AX, H2BC12, H2BC13, H2BC5, H2BC7, H2BC9, H3-4, H3C2, H4C6, HACD3, HACL2, HADHA, HADHB, HARS1,
HARS2, HAT1, HAUS5, HAX1, HBA2, HBE1, HBG1, HBG2, HBZ, HCLS1, HDAC1, HDAC2, HDGF, HDHD5, HDLBP, HEATR1, HEATR3, HECTD1, HELLS, HERC2, HEXIM1, HIP1, HIP1R, HK1, HK2,
HLA-C, HLTF, HM13, HMGA1, HMGB2, HNRNPA0, HNRNPA1, HNRNPA1L2, HNRNPA2B1, HNRNPA3, HNRNPAB, HNRNPC, HNRNPD, HNRNPDL, HNRNPF, HNRNPH1, HNRNPH2, HNRNPH3, HNRNPK, HNRNPL, HNRNPM, HNRNPR, HNRNPU, HNRNPUL1, HNRNPUL2,
HP1BP3, HPSE, HSD17B10, HSD17B12, HSD17B4, HSP90AA1, HSP90AA2P, HSP90AA4P, HSP90AB1, HSP90AB2P, HSP90AB4P, HSP90B1, HSPA12A, HSPA1B, HSPA1L, HSPA5, HSPA6, HSPA8, HSPA9, HSPB1, HSPD1, HSPE1, HTATSF1, HTRA1, HUWE1,
IARS1, ICAM2, IDH1, IDH2, IFI16, IGF2BP1, IGF2BP2, IGF2BP3, IGF2R, IGHG1, IKBIP, IKBKB, IKBKG, IL1RAPL1, ILF2, ILF3, ILK, ILKAP, IMMT, IMP3, IMPA1, IMPDH2, INPPL1, INTS1, INTS10,
INTS13, INTS14, INTS15, INTS3, INTS5, INTS6, IPO5, IPO7, IPO8, IPO9, IQGAP1, IRS4, ISCA1, IST1, ITGA4, ITGA5, ITGB1, ITGB2, ITPR3, ITSN2, JUP, KANK1, KARS1, KAT2A, KCTD12,
KDELR2, KDM1A, KHDRBS1, KHSRP, KIDINS220, KIF2A, KIF2C, KIF5A, KIF5B, KIF5C, KLC1, KLHDC2, KPNA2, KPNB1, KRT1, KRT14, KRT16, KRT17, KRT18, KRT19, KRT2, KRT6A, KRT7, KRT8, KRT9,
KTN1, L3MBTL3, LACTB, LAD1, LAMA5, LANCL1, LARP1, LARP4, LARS1, LBR, LCP1, LDHA, LDHB, LETM1, LGALS1, LGALS4, LGALS7B, LGR4, LIG3, LIMA1, LIMS1, LIMS2, LMAN2, LMBR1, LMNA,
LMNB1, LMO7, LONP1, LPCAT1, LPCAT2, LRPPRC, LRRC59, LRRC8C, LRRFIP2, LSM14A, LSM2, LSM3, LSM6, LSM7, LUC7L2, LUC7L3, LUZP1, LUZP2, LYAR, LYPLA1, LYPLA2, M6PR, MACF1, MACROD1, MACROH2A1,
MAGED1, MAGT1, MALSU1, MAP4, MAPK1, MAPKAPK2, MAPRE1, MARK2, MARS1, MATR3, MBNL1, MCAT, MCCC2, MCM2, MCM3, MCM4, MCM5, MCM6, MCM7, MCU, MDN1, ME2, MED1, MED12, MED13,
MED13L, MED14, MED15, MED16, MED17, MED20, MED23, MED24, MED25, MED26, MED27, MED29, MED4, MED8, MED9, MEMO1, METTL17, MGME1, MGST1, MICU1, MICU2, MIDEAS, MIF, MKI67, MLH1,
MLLT3, MMAB, MMUT, MOGS, MON2, MOV10, MPDZ, MPHOSPH10, MPRIP, MRM1, MRM3, MRPL1, MRPL10, MRPL11, MRPL12, MRPL13, MRPL14, MRPL15, MRPL16, MRPL17, MRPL18, MRPL19, MRPL2, MRPL20, MRPL21,
MRPL22, MRPL24, MRPL27, MRPL28, MRPL3, MRPL32, MRPL37, MRPL39, MRPL4, MRPL40, MRPL41, MRPL43, MRPL44, MRPL46, MRPL47, MRPL48, MRPL49, MRPL50, MRPL51, MRPL54, MRPL55, MRPL58, MRPL9, MRPS10, MRPS11,
MRPS12, MRPS14, MRPS15, MRPS16, MRPS17, MRPS18A, MRPS18B, MRPS18C, MRPS2, MRPS21, MRPS22, MRPS23, MRPS24, MRPS25, MRPS26, MRPS27, MRPS28, MRPS30, MRPS31, MRPS34, MRPS35, MRPS5, MRPS6, MRPS7, MRPS9,
MRRF, MRTO4, MS4A5, MSH2, MSH6, MSN, MTA2, MTDH, MTFMT, MTG1, MTHFD1, MTIF2, MTPAP, MTRES1, MTREX, MTX1, MUC13, MUC2, MYBBP1A, MYH10, MYH14, MYH9, MYL12A, MYL6, MYL6B,
MYO18A, MYO1A, MYO1B, MYO1C, MYO1E, MYO1F, MYO3B, MYO6, MYO9A, NAA15, NAA38, NACA, NAF1, NAP1L1, NAPA, NARS1, NAT10, NCAPD3, NCAPG, NCCRP1, NCKAP1L, NCLN, NCSTN, NDUFA13, NDUFA2,
NDUFA9, NDUFAF3, NDUFS1, NDUFS2, NDUFS3, NDUFS8, NDUFV1, NEDD8, NEFH, NEK9, NELFB, NELFE, NEURL4, NEXN, NGRN, NIBAN1, NIPSNAP1, NLRX1, NME4, NOA1, NOC2L, NOC3L, NOC4L, NOLC1, NOM1,
NOMO1, NONO, NOP14, NOP16, NOP2, NOP53, NOP56, NOP58, NOP9, NOTCH3, NPEPPS, NPLOC4, NPM1, NQO1, NRDC, NRF1, NSDHL, NSF, NSUN2, NSUN4, NT5C2, NTPCR, NUCLEOLIN, NUDC, NUDT21,
NUFIP2, NUMA1, NUP153, NUP155, NUP188, NUP205, NUP210, NUP214, NUP93, NUP98, NUSAP1, NXF1, OAT, OBSL1, OGDH, OGDHL, OLA1, OPLAH, OSBPL8, OTULINL, OXA1L, PABPC1, PABPC3, PABPC4, PABPN1,
PAFAH1B3, PAICS, PALS1, PARD3, PARP1, PARS2, PARVA, PARVB, PAWR, PCBP1, PCBP2, PCCB, PCLO, PCM1, PCMT1, PDCD10, PDCD6, PDCD6IP, PDHA1, PDHB, PDIA6, PDK3, PDLIM7, PELP1, PES1,
PFDN2, PFKL, PFKP, PFN1, PGAM5, PGAP1, PGRMC1, PGRMC2, PHB1, PHB2, PHF5A, PHGDH, PHKA1, PHKA2, PHKG2, PI4KA, PICALM, PIK3R2, PIKFYVE, PIN1, PIP4K2A, PIP4K2B, PIP4K2C, PIP4P1, PKDREJ,
PKM, PKP2, PKP3, PLA2G12A, PLAA, PLCD3, PLD2, PLEC, PLEKHA6, PLIN3, PLK1, PLOD1, PLOD3, PLRG1, PLS1, PLS3, PMM1, PMPCA, PMPCB, PMS2, PMVK, PNKD, PNN, PNO1, PNP,
PNPLA6, PNPT1, POF1B, POLD1, POLD3, POLDIP2, POLDIP3, POLG, POLR1A, POLR1C, POLR1G, POLR2A, POLR2B, POLR2C, POLR2D, POLR2E, POLR2H, POLR2I, POLR3C, POLRMT, POP1, PPA1, PPA2, PPIA, PPID,
PPIG, PPIH, PPIL1, PPIL4, PPP1CA, PPP1CB, PPP1CC, PPP1R10, PPP1R12A, PPP1R9B, PPP2CA, PPP2CB, PPP2R1A, PPP2R2A, PPP2R5E, PPP3CA, PPP4C, PPP6C, PPP6R3, PPT1, PRDX1, PRDX2, PRDX4, PRDX5, PRDX6,
PREB, PRKACA, PRKACB, PRKAG1, PRKAR2A, PRKCD, PRKDC, PRKN, PRMT1, PRMT5, PRORP, PRP4K, PRPF19, PRPF3, PRPF31, PRPF4, PRPF40A, PRPF6, PRPF8, PRR4, PRRC2C, PSIP1, PSMA1, PSMA4, PSMA7,
PSMB1, PSMB2, PSMC1, PSMC3, PSMC4, PSMC5, PSMC6, PSMD1, PSMD11, PSMD12, PSMD13, PSMD14, PSMD2, PSMD3, PSMD5, PSMD6, PSMD7, PSMD9, PSME3, PSPC1, PTBP1, PTBP3, PTCD1, PTCD3, PTGES2,
PTGES3, PTK2B, PTOV1, PTP4A3, PTPN1, PTPN11, PTPN14, PTPN23, PTRH2, PUF60, PUM1, PUM3, PUS1, PUSL1, PWP2, PYCR1, PYCR2, PYCR3, QARS, QKI, RAB10, RAB11A, RAB13, RAB14, RAB2A,
RAB35, RAB4A, RAB5B, RAB5C, RAB5IF, RAB6A, RAB7A, RAB8A, RAC1, RAC2, RACGAP1, RACK1, RAD23B, RAF1, RAI14, RAN, RANBP1, RANBP2, RANBP9, RAP1B, RAP2B, RARS1, RARS2, RAVER1, RB1,
RBBP4, RBBP7, RBFA, RBM14, RBM15, RBM17, RBM19, RBM26, RBM27, RBM28, RBM3, RBM39, RBM4, RBM42, RBMX, RBSN, RCC1, RCC1L, RCC2, RDH11, RDH13, RDX, RECQL, REPS1, RFC1,
RFC2, RFC3, RFC4, RFC5, RHOT1, RHOT2, RIPK3, RNF2, RNF213, RNH1, RNPEP, RNPS1, RPA1, RPL10, RPL10A, RPL11, RPL12, RPL13, RPL13A, RPL14, RPL15, RPL17, RPL18, RPL18A, RPL19,
RPL21, RPL22, RPL23, RPL23A, RPL24, RPL26, RPL26L1, RPL27, RPL27A, RPL28, RPL29, RPL3, RPL30, RPL31, RPL32, RPL34, RPL35, RPL35A, RPL36, RPL36A, RPL36AL, RPL37A, RPL38, RPL4, RPL5,
RPL6, RPL7, RPL7A, RPL8, RPLP0, RPLP1, RPLP2, RPN1, RPN2, RPP38, RPS10, RPS11, RPS12, RPS13, RPS14, RPS15, RPS15A, RPS16, RPS17, RPS18, RPS19, RPS2, RPS20, RPS21, RPS23,
RPS24, RPS25, RPS26, RPS27, RPS27L, RPS28, RPS29, RPS3, RPS3A, RPS4X, RPS5, RPS6, RPS6KA1, RPS6KA2, RPS6KA3, RPS7, RPS8, RPS9, RPSA, RPUSD3, RPUSD4, RRM1, RRP12, RRP1B, RRS1,
RSL1D1, RSU1, RTCA, RTCB, RTN3, RTN4, RTRAF, RUVBL1, RUVBL2, S100A10, S100A14, S100A16, S100A6, S100A7, S100A8, SACM1L, SAFB2, SAP18, SAR1B, SARS1, SARS2, SART1, SART3, SCAMP3, SCAP,
SCCPDH, SCD, SCFD1, SCFD2, SCIN, SCML1, SCO2, SCOC, SCRIB, SCYL1, SCYL2, SDAD1, SDCBP, SDF4, SDHA, SDHB, SEC22B, SEC23B, SEC24C, SEC31A, SEC61A1, SEC61B, SEC63, SEPTIN2, SEPTIN7,
SEPTIN9, SERBP1, SERPINB4, SERPINB8, SERPINH1, SETD1A, SF1, SF3A1, SF3A2, SF3A3, SF3B1, SF3B2, SF3B3, SF3B4, SF3B5, SFMBT1, SFN, SFPQ, SFXN1, SFXN3, SGPL1, SH3BGRL2, SH3BP1, SH3KBP1, SHC1,
SHMT2, SHOC2, SIRT7, SKP1, SLC16A3, SLC1A3, SLC1A5, SLC25A1, SLC25A10, SLC25A11, SLC25A12, SLC25A13, SLC25A18, SLC25A24, SLC25A3, SLC25A4, SLC25A5, SLC25A6, SLC27A2, SLC27A4, SLC2A1, SLC39A7, SLC3A2, SLC7A5, SLIRP,
SLTM, SMARCA1, SMARCA4, SMARCA5, SMARCAL1, SMARCB1, SMARCC1, SMC1A, SMC3, SMCHD1, SMPD4, SMU1, SND1, SNRNP200, SNRNP70, SNRPA1, SNRPB, SNRPB2, SNRPC, SNRPD1, SNRPD2, SNRPD3, SNRPE, SNRPF, SNU13,
SNX3, SNX9, SORL1, SOS1, SOX15, SP1, SPAG5, SPATS2L, SPECC1, SPECC1L, SPTAN1, SPTBN1, SPTBN4, SPTLC1, SPTLC2, SQOR, SREK1, SRGAP2, SRI, SRM, SRP14, SRP68, SRP72, SRP9, SRPK1,
SRPK2, SRPRA, SRPRB, SRRM1, SRRM2, SRSF1, SRSF10, SRSF11, SRSF2, SRSF3, SRSF4, SRSF5, SRSF6, SRSF7, SRSF9, SSBP1, SSR1, SSR4, SSRP1, STAT3, STAT5B, STAU1, STIP1, STMN1, STOM,
STOML2, STON2, STRAP, STT3A, STT3B, STUB1, STXBP2, SUB1, SUCLA2, SUN2, SUPT16H, SUPT5H, SUPV3L1, SURF4, SUZ12, SVIL, SYK, SYMPK, SYNCRIP, SYNE1, SYNPO, TAF15, TAF2, TAGLN2, TAOK2,
TARDBP, TARS1, TARS2, TBC1D15, TBCD, TBL2, TCERG1, TCF7L2, TCOF1, TCP1, TDRD5, TECR, TEFM, TF, TFAM, TFB1M, TFB2M, TFRC, THBS1, THEM6, THNSL1, THRAP3, TIAL1, TIMM21, TIMM50,
TJP1, TM9SF4, TMED9, TMEM109, TMEM161A, TMEM192, TMEM214, TMEM33, TMLHE, TMOD3, TMPO, TMX1, TNFAIP2, TNFRSF1A, TNFRSF1B, TNPO1, TNPO2, TNXB, TOMM34, TOMM70, TOP1, TOP2A, TOP2B, TOP3A, TOR1AIP1,
TOX4, TP53, TPM1, TPM2, TPM3, TPP1, TPR, TRABD, TRADD, TRAFD1, TRAP1, TRIM23, TRIM25, TRIM28, TRIM29, TRIP12, TRIP13, TRMT10C, TRMT112, TRMT6, TRMT61A, TRRAP, TRUB2, TSLIG3B, TSR1,
TTC9C, TTI1, TTLL12, TUBA1A, TUBA1B, TUBA1C, TUBA4A, TUBAL3, TUBB, TUBB1, TUBB3, TUBB4A, TUBB4B, TUBB6, TUBB8, TUBGCP2, TUFM, TWNK, TXN, TYMS, U2AF1, U2AF2, U2SURP, UACA, UBA1,
UBA52, UBA7, UBAP2L, UBASH3B, UBB, UBC, UBE2M, UBE2NL, UBE3C, UBL5, UBR4, UBR5, UBTF, UCK2, UFL1, UGDH, UNC45A, UPF1, UQCRC1, UQCRC2, UQCRFS1, USP10, USP15, USP39, USP54,
USP7, UTP14A, UTP18, UTP23, UTP3, VAC14, VAMP8, VANGL1, VAPA, VAPB, VARS1, VARS2, VASP, VAT1, VAV2, VAV3, VCAM1, VCL, VCP, VDAC1, VDAC2, VDAC3, VIM, VKORC1, VPS13D,
VPS35, VTA1, WASHC5, WDR1, WDR18, WDR26, WDR36, WDR5, WDR6, WDR77, WRN, WRNIP1, WWC1, WWOX, XPO1, XPO4, XPO5, XPO7, XPOT, XRCC4, XRCC5, XRCC6, XRN2, YARS1, YARS2,
YBX1, YBX3, YES1, YME1L1, YTHDC2, YTHDF2, YTHDF3, YWHAB, YWHAE, YWHAG, YWHAH, YWHAQ, YWHAZ, ZBED4, ZC3H11A, ZC3H15, ZC3H18, ZC3H4, ZC3HAV1, ZCCHC3, ZCCHC8, ZFP91, ZFR, ZMPSTE24, ZNF148,
ZNF300, ZNF326, ZNF512B, ZNF568, ZNF787, ZRANB2, ZWILCH, ZYX

Link: http://www.ncbi.nlm.nih.gov/gene/55210
